GO term: positive regulation of protein localization to nucleus
Species: Mus musculus
Database: Gene Ontology annotations
Description: Any process that activates or increases the frequency, rate or extent of protein localization to nucleus.
Identifier: GO:1900182
Synonyms: activation of protein localization in nucleus; positive regulation of protein localisation to nucleus; positive regulation of protein localization in cell nucleus; positive regulation of protein localization in nucleus; up regulation of protein localisation to nucleus; up regulation of protein localization in cell nucleus
Parent terms: is a regulation of protein localization to nucleus; is a positive regulation of protein localization
Regulates: positively regulates protein localization to nucleus
Child terms with annotated genes: positive regulation of protein import into nucleus (57); positive regulation of protein localization to nucleolus (7); positive regulation of protein localization to Cajal body (2)
Aspect: biological process
Evidence codes: IDA direct assay; IEA electronic annotation; IGI genetic interaction; IMP mutant phenotype; ISO sequence orthology; ISS sequence or structural similarity

Genes annotated directly (20):
- Edn1 (endothelin 1): involved in, IMP PMID:21525433
- Trim8 (tripartite motif-containing 8): acts upstream of or within, IMP PMID:21689689
- Crebbp (CREB binding protein): acts upstream of or within, ISO | involved in, ISO
- Src (src proto-oncogene, non-receptor tyrosine kinase): acts upstream of or within, IGI with Glis2 (has input Ctnnd1) PMID:17344476
- Fyn (Fyn proto-oncogene, Src family tyrosine kinase): acts upstream of or within, IDA PMID:20142099 | involved in, IMP PMID:20142099
- Yap1 (yes-associated protein 1): involved in, IMP PMID:21145499; IEA
- Stk11 (serine/threonine kinase 11): acts upstream of or within, IMP (occurs in bone marrow macrophage; positively regulates protein localization to nucleus) PMID:24768298
- Wwtr1 (WW domain containing transcription regulator 1): involved in, IMP PMID:21145499; IEA
- Ppp3cb (protein phosphatase 3, catalytic subunit, beta isoform): acts upstream of or within, ISO | involved in, IEA; ISO
- Ormdl3 (ORM1-like 3 (S. cerevisiae)): acts upstream of or within, ISO (has input Atf6) PMID:28747345
- Tgfb1 (transforming growth factor, beta 1): acts upstream of or within, IGI with Cd2ap PMID:21911934 | involved in, IEA; ISO
- Eif2ak3 (eukaryotic translation initiation factor 2 alpha kinase 3): involved in, IMP (has input Nfe2l2; part of response to endoplasmic reticulum stress) PMID:14517290; IMP (has input Nfe2l2) PMID:14978030
- Bmp4 (bone morphogenetic protein 4): acts upstream of positive effect, IMP PMID:34995814
- Cd2ap (CD2-associated protein): acts upstream of or within, IGI with Tgfb1 PMID:21911934
- Tyk2 (tyrosine kinase 2): acts upstream of or within, ISO | involved in, IEA; ISO
- Kat7 (K(lysine) acetyltransferase 7): involved in, IEA
- Tgfb2 (transforming growth factor, beta 2): involved in, IDA (occurs in microvascular endothelial cell; has input Mrtfa; has input Rock1) PMID:21984612
- Jak1 (Janus kinase 1): acts upstream of or within, ISO | involved in, ISO
- Ipo7 (importin 7): involved in, IMP PMID:33548622; IMP PMID:34995814; IDA PMID:35922041
- Glis2 (GLIS family zinc finger 2): acts upstream of or within, IGI with Src (has input Ctnnd1) PMID:17344476

Genes annotated directly: involved in, ISO (10):
- Card10 (caspase recruitment domain family, member 10)
- Cav2 (caveolin 2)
- Cdkn2a (cyclin dependent kinase inhibitor 2A)
- Hnrnpm (heterogeneous nuclear ribonucleoprotein M)
- Ins1 (insulin I)
- Ins2 (insulin II)
- Lamtor5 (late endosomal/lysosomal adaptor, MAPK and MTOR activator 5)
- Ogt (O-linked N-acetylglucosamine (GlcNAc) transferase (UDP-N-acetylglucosamine:polypeptide-N-acetylglucosaminyl transferase))
- Parp1 (poly (ADP-ribose) polymerase family, member 1)
- Tcf7l2 (transcription factor 7 like 2, T cell specific, HMG box)

Genes annotated directly: acts upstream of or within, ISO (7):
Igtp, Irgm2, Ifnar2, Ifnb1, Mcoln1, Irgm1, Ifnar1

Genes annotated directly: involved in, ISS; IEA; ISO (4):
- Cdk5rap3 (CDK5 regulatory subunit associated protein 3)
- Limk2 (LIM domain kinase 2)
- Sesn2 (sestrin 2)
- Tesk1 (testis specific protein kinase 1)

Genes annotated directly: involved in, IEA; ISO (9):
- Akt1 (Akt serine/threonine kinase 1)
- Cdk1 (cyclin dependent kinase 1)
- Dtx3l (deltex 3-like, E3 ubiquitin ligase)
- F2 (coagulation factor II)
- Fermt2 (fermitin family member 2)
- Ngfr (nerve growth factor receptor (TNFR superfamily, member 16))
- Park7 (Parkinson disease (autosomal recessive, early onset) 7)
- Parp9 (poly (ADP-ribose) polymerase family, member 9)
- Tfrc (transferrin receptor)

Further genes annotated to more specific terms (63):
- 1700009N14Rik (RIKEN cDNA 1700009N14 gene)
- Akap5 (A kinase anchor protein 5)
- Bag3 (BCL2-associated athanogene 3)
- Brca1 (breast cancer 1, early onset)
- Cacnb4 (calcium channel, voltage-dependent, beta 4 subunit)
- Cdh1 (cadherin 1)
- Chp2 (calcineurin-like EF hand protein 2)
- Dmap1 (DNA methyltransferase 1-associated protein 1)
- Ect2 (epithelial cell transforming 2)
- Efcab7 (EF-hand calcium binding domain 7)
- Ep300 (E1A binding protein p300)
- Fam170a (family with sequence similarity 170, member A)
- Flna (filamin, alpha)
- Gli3 (GLI-Kruppel family member GLI3)
- Gper1 (G protein-coupled estrogen receptor 1)
- Hcls1 (hematopoietic cell specific Lyn substrate 1)
- Hdac3 (histone deacetylase 3)
- Hsp90aa1 (heat shock protein 90, alpha (cytosolic), class A member 1)
- Hsp90ab1 (heat shock protein 90 alpha (cytosolic), class B member 1)
- Hyal2 (hyaluronoglucosaminidase 2)
- Ifng (interferon gamma)
- Il6 (interleukin 6)
- Ipo5 (importin 5)
- Jak2 (Janus kinase 2)
- Jup (junction plakoglobin)
- Larp7 (La ribonucleoprotein 7, transcriptional regulator)
- Lep (leptin)
- Mapk1 (mitogen-activated protein kinase 1)
- Mapk14 (mitogen-activated protein kinase 14)
- Mavs (mitochondrial antiviral signaling protein)
- Mcrs1 (microspherule protein 1)
- Mepce (methylphosphate capping enzyme)
- Nmd3 (NMD3 ribosome export adaptor)
- Npm1 (nucleophosmin 1)
- Nutf2 (nuclear transport factor 2)
- Pik3r1 (phosphoinositide-3-kinase regulatory subunit 1)
- Pik3r2 (phosphoinositide-3-kinase regulatory subunit 2)
- Pinx1 (PIN2/TERF1 interacting, telomerase inhibitor 1)
- Prkcd (protein kinase C, delta)
- Prkcq (protein kinase C, theta)
- Prkd1 (protein kinase D1)
- Psen1 (presenilin 1)
- Ptgs2 (prostaglandin-endoperoxide synthase 2)
- Ptpn22 (protein tyrosine phosphatase, non-receptor type 22 (lymphoid))
- Ptpn5 (protein tyrosine phosphatase, non-receptor type 5)
- Ran (RAN, member RAS oncogene family)
- Rasl2-9 (RAS-like, family 2, locus 9)
- Rbm22 (RNA binding motif protein 22)
- Shh (sonic hedgehog signaling molecule)
- Sigmar1 (sigma non-opioid intracellular receptor 1)
- Smo (smoothened, frizzled class receptor)
- Tardbp (TAR DNA binding protein)
- Tek (TEK receptor tyrosine kinase)
- Tert (telomerase reverse transcriptase)
- Tnfrsf1a (tumor necrosis factor receptor superfamily, member 1a)
- Tpr (translocated promoter region, nuclear basket protein)
- Trim28 (tripartite motif-containing 28)
- Uaca (uveal autoantigen with coiled-coil domains and ankyrin repeats)
- Ubr5 (ubiquitin protein ligase E3 component n-recognin 5)
- Xbp1 (X-box binding protein 1)
- Zc3h12a (zinc finger CCCH type containing 12A)
- Zic1 (zinc finger protein of the cerebellum 1)
- Zpr1 (ZPR1 zinc finger)
